GO term: protein K33-linked ubiquitination
Species: Rattus norvegicus
Database: Gene Ontology annotations
Description: A protein ubiquitination process in which a polymer of ubiquitin, formed by linkages between lysine residues at position 33 of the ubiquitin monomers, is added to a protein.
Identifier: GO:1990390
Parent terms: is a protein polyubiquitination
Aspect: biological process
Evidence codes: IEA electronic annotation; ISO sequence orthology; ISS sequence or structural similarity

Genes annotated directly (2):
- Klhl20 (kelch-like family member 20): involved in, ISS; ISO
- Arel1 (apoptosis resistant E3 ubiquitin protein ligase 1): involved in, IEA; ISO
